Organism: Homo sapiens
Source: DisGeNET, curated associations
Class: Disease or Syndrome; Congenital Abnormality

Associated genes (10):
- COL1A1 (collagen type I alpha 1 chain): score 0.97; GENOMICS_ENGLAND, ORPHANET, UNIPROT; 12 papers
- COL1A2 (collagen type I alpha 2 chain): score 0.80; GENOMICS_ENGLAND, ORPHANET, UNIPROT; 11 papers
- WNT1 (Wnt family member 1): score 0.31; ORPHANET; 2 papers
- SERPINF1 (serpin family F member 1): score 0.30; ORPHANET; 1 papers
- PPIB (peptidylprolyl isomerase B): score 0.30; ORPHANET; 1 papers
- SPARC (secreted protein acidic and cysteine rich): score 0.30; ORPHANET; 1 papers
- CRTAP (cartilage associated protein): score 0.30; ORPHANET; 1 papers
- TMEM38B (transmembrane protein 38B): score 0.30; ORPHANET; 2 papers
- FKBP10 (FKBP prolyl isomerase 10): score 0.30; ORPHANET; 2 papers
- SP7 (Sp7 transcription factor): score 0.30; ORPHANET; 1 papers

Disease: Osteogenesis imperfecta type IV (disorder)
UMLS: C0268363
